Structure: dopaminergic PAM neuron 14
Species: Drosophila melanogaster
Database: Alliance of Genome Resources curated wild-type expression
Description: A dopaminergic neuron of the PAM cluster that projects to the middle layer of beta' lobe slice 1 in both hemispheres (Aso et al., 2014; Shuai et al., 2015; Li et al., 2020). Dendritic arborizations are found in the superior medial protocerebrum, crepine and to a lesser extent, the superior intermediate protocerebrum (Aso et al., 2014; Shuai et al., 2015). There are around 8 of these neurons per hemisphere (Li et al., 2020). It triggers the formation of long term memory associated with water reward (Shyu et al., 2017).
Identifier: FBbt:00111024
Synonyms: PAM-14; PAM-beta'1m; PAM14
Parent terms: is a adult dopaminergic PAM neuron

Genes expressed here (2):
- amn (amnesiac): (adult stage, in situ reporter) PMID:26627257
- DAT (Dopamine transporter): (adult stage, in situ reporter) PMID:26627257
